Organism: Homo sapiens
Source: Enrichr library Rummagene transcription factors
Set type: gene sets mined from supplementary tables of open-access papers
Resource: https://rummagene.com/

Genes (20):
ATXN2L, CADM2, CTDSPL, EPB41L1, GCLC, HMGCS1, KDM2A, LSM14B, MYLK, NR1H2, PHF2, RAB9A, RUNX1, SMAP2, TEX2, TIMCC, TRIOBP, VMA21, ZC3H12C, ZNF704

Gene set: PMC7016377-mmc1.doc-2-AEBP2 AEBP2
Study: PMC7016377
